Transcription factor: ZNF511 (zinc finger protein 511)
Species: Homo sapiens
Database: ChEA3 tissue library, ovary
Content: genes co-expressed with the factor in samples of this tissue

Co-expressed genes (300):
PTMAP5 HNRNPA3P10 PA2G4P2 UBE2V2P3 ARHGAP42P2 SDHCP4 RP11-43P8.2 RP11-549B18.3 AC098824.6 OR8K4P VDAC2P1 Z95114.7 SUPT20HL2 AC115617.2 HMGB3P2 OR13Z1P AC098817.5 RP5-1059H15.1 CDK2AP2P2 CTD-2207L17.1 AC018865.5 LGALS9DP AC002519.6 PTGES3P1 NANOGP4
GUCY2GP UGT1A2P SPATA17 TPM3P2 GOLGA6L10 RP11-340I6.5 AZGP1P2 ADAM24P CCNG1P1 OR7E41P RPL6P30 AC007325.1 RP11-472F14.4 MTCO3P40 KY AC017035.2 FBXW11P1 LRRC37A14P AC096664.2 RPLP1P13 RP11-548K12.2 KRT18P8 OR52L1 DPF3 RPL23AP3
RAD23BP1 KARS1P1 BCL2L10 DUX4L35 FCHSD1 CHORDC2P CTD-2651B20.4 KRR1P1 RPL21P5 TTC36 GLDCP1 RP11-119H12.1 RP11-1267H10.2 ZNF540 CH17-78J1.1 SLC31A1P1 AC007229.3 ZCCHC4 CCT8P1 HSPA8P4 XXBAC-B476C20.11 RP11-576C12.1 CIBAR1P2 IL18RAP BP-21201H5.1
YRDCP2 AL135787.1 POU4F1 ADAM20 PTGIR CD300C LIPT1 DDX28 HNRNPA1P66 SMUG1P1 GBA3 RP5-860F19.8 YRDCP1 HINT1 RP11-667M19.9 RGN IGKV1-13 CYP4F27P KPRP WDSUB1 RP11-718B12.1 GKAP1 KCNK17 NAT1 MBL1P
AC005795.1 PPP1R27 AP000568.2 RP5-1099C19.2 SNX19P2 HINT1P1 SMPDL3A STK24 TLNRD1 SPAG16 MTATP8P2 CT45A2 IGKV1-8 RP11-506H20.2 TMPRSS9 SNHG28 MASP1 INSYN2B OR7G3 CKS1BP6 DPEP2 RP11-51L5.7 RP5-1022E24.6 AC092881.1 MCU
RGS13 EIF4A1P7 GCKR AF111168.1 DDX53 TUBBP10 RBBP4P1 RP11-813P10.2 MDP1 NIF3L1 SLC38A11 KCNJ5 SOWAHB CCDC91 ANKRD55 ZNF157 CLCN4 RP11-745O10.4 CHMP4BP1 RP11-401N16.2 PLA2G10 RP11-39C10.1 XXBAC-BPG116M5.17 AIPL1 ELAVL3
ZNF45 CRHR2 LIMK2 CEP85L AC069368.3 RP11-206F17.2 CCDC83 RP11-2H8.3 SHBG ERP44 ADRA2B CLTRN TPT1P9 PZP HMGB1P26 UBE2V1P1 PDLIM1P4 ZNF784 ACOT1 GREM2 ZNF582 CENPBD1P ZNF467 LZTFL1 SUMO2P1
HLA-DRB6 GPR3 RAET1G KRT18P7 FSD1 PRR13P5 GLIPR1L1 GDPD4 RP4-756H11.5 AC006946.12 ALKBH1 RP11-181C21.4 KLKB1 C19orf25 DRD1 RP11-781E19.1 CTD-2370N5.3 LGALSL HSPA8P7 TAGLN2P1 LENG1 APOM RSL24D1P1 PNPLA3 GYS2
RP11-616K22.1 RP1-95L4.2 XPNPEP3 GHRL GTF2H1 PNMA2 ZG16 PPIL2 RP11-244E17.1 AGGF1 AMT ZNF8-ERVK3-1 RRP8 SYT9 LDHAP2 FAM174A DDX19B FAH DDX23 HOATZ PHF13 PCDHA9 AC006486.9 GRK5 HNF4G
ACOT2 PRR34 RP11-15H20.8 MPPED1 CCL15-CCL14 PINLYP RP11-112J1.1 RCN1P2 ALOX12 CYP4F2 WNT5A SERPINC1 FNDC5 RP11-267J23.4 ANTXRLP1 CLEC1B NEK1 G6PC1 MGP DDX50P1 ANKRD53 RPS3P2 PAFAH2 CENPCP1 OR7E14P
RP11-83J16.3 FAHD2B NPM1P19 RPS2P48 RP1-241P17.4 PLGLB1 COQ9 LIG1 COX15 AKR1A1 ZMAT2 OR7E91P CENPV DDO RPF2P1 ZNF587B FTSJ3 FOXF1 FRRS1 DNAJC1 GPR75 JAG1 KRT18P39 CCDC124 WNT3
PON1 FMO3 AKR1C8 RPP38 IGSF23 SLC25A53 CFHR4 TRDMT1 HPD CTD-2313D3.1 COQ10A ZNF511-PRAP1 FABP1 CLRN3 FAM47E-STBD1 SNX31 RP13-582O9.6 MYO7B HNRNPA1P39 KCNV1 SLC25A1P5 RELL2 RBBP5 AKAP1 TMEM210
